MXI1 IMR90 HG19
Homo sapiens, ChEA3, ENCODE ChIP-seq library

Content: genes bound by the factor in one ENCODE ChIP-seq experiment

Putative targets (1832):
NGDN, SLC6A15, RHOG, ZDHHC24, PNRC2, TAF1A, RNASEH1-DT, UBL5, KTN1-AS1, TRMT13, DERL2, NSMCE1, SKA1, TUBE1, PRICKLE3, MRPL43, CLPX, UBE2R2, MEAK7, XRCC4, C1D, PRKAR2B, CTNS, VPS18, TMEM53,
ELFN2, EXOSC2, NUFIP1, IL4I1, CYB561D1, VPS37C, LGALS1, ACY1, MRPL1, USP18, UBL4A, MRPL27, TSEN15, JOSD1, CTSC, MCM7, NDUFA13, SDHD, TIPE1, TWF1, C2CD2, POM121C, DCDC1, STX5, MOSPD2,
HEATR5A, NAGA, ADAM23, HACL1, TIFA, MAP2K4, RAB31, ZNF484, TMEM150A, SPEF2, FLT3LG, MPI, ZNF37A, POLQ, AFAP1L1, OSTC, DDX10, TBC1D13, KDM1B, FAM161B, LRRC40, SH3RF3, ANKRD40, ZNF420, AVL9,
DCAF6, FKBP15, TPRA1, ABL2, SNORD60, USPL1, WDSUB1, CAT, ORC6, CDC26, SEZ6, EIF1AD, ERCC2, HOOK3, INO80B-WBP1, DHRS1, PDCL3, MYPOP, APLP2, NRN1L, R3HDM4, GRHPR, MIR4453HG, NDUFS8, BRMS1,
HPS6, LRP12, CTDP1, SEC22A, CPSF6, TRIOBP, SLC38A9, TAOK3, ZCCHC9, TK1, SRM, METTL1, CEP126, ARL2-SNX15, DELE1, PATL1, SERGEF, FAM171A1, SH3PXD2A, KIF9, B4GALNT4, DDX50, PILRB, STARD13, SIRT2,
SPATA6, TESMIN, STEAP3, TPX2, VAC14, VPS29, H3-3A, IMPDH1, CMC1, DDX42, RFT1, ESYT3, MAT2B, NUDT21, PLK1, TTC8, CTNNBL1, ZNF354B, TNFRSF8, PLEKHA6, CHIC2, AURKB, MRPL52, ACER2, LETMD1,
FCF1, CDKN2D, ZNF749, SPEF1, HNRNPUL2-BSCL2, ZNF789, FUBP1, PTCD2, EFS, LTV1, POLR3K, ZNF765, PTPMT1, EPHX1, PIGX, MLF1, ZNF239, MICAL2, EML1, ARMC9, ZNF326, ARHGEF3, NUP214, APOBEC3C, SLC35E1,
EEF1D, GDNF, COX4I1, ARHGAP11A, WDR3, STIL, NGRN, GTF2I, RAD9A, TOP3A, RALGAPA2, CTR9, C2CD3, CDKN2B-AS1, MRPL45, ERBIN, HUNK, DOLK, ZNF107, NDUFV3, KAT2A, TUBG2, ZFX, TOMM22, SGO2,
EVI2A, TXNRD1, POLR3H, MSH2, ARL6, CCT6A3P, TRIP11, NOL11, ATG4C, SMC3, HAUS5, PLOD1, LINC00485, TJP1, CCT6A2P, THAP7, AHI1, PRPF6, SLC25A46, SPC24, FAM50B, EME1, MPV17L2, GNPAT, POP1,
LMBRD2, ANTKMT, WDPCP, MAP9, TMEM147, LHFPL6, TUSC2, RAP1GDS1, ZNF148, ANO6, CCDC8, PTDSS1, WAPL, TOMM70, ENO1-AS1, TYRO3, ATF4, SPATA7, LRRC71, MIR449C, FLYWCH2, SRP68, MYBL1, NOP53, GNG10,
SF3B3, BUB1B, KLHDC8B, ZNF800, IL13RA1, PKMYT1, ANGEL1, FAM185A, MAGI1, COMMD6, AK1, MIS18BP1, GNAQ, DDX23, BET1L, FBXL6, MIR3180-4, ACTR5, OSBPL1A, UBAP2L, ZNF347, IGSF9, RAD50, RANBP10, KLHDC3,
RXFP3, MRPL23, LMTK2, MBIP, DHRS4, ANK2, ZNF559-ZNF177, PAQR8, TBCE, TARS2, EFCAB10, ZNF215, NSG2, DAPK2, NOD1, HARS2, CEP152, PFDN5, KLHL28, SKA2, CDC25C, ARRDC4, POLR3A, BZW1, IQCC,
CFAP58, NCBP1, UBTD2, DHCR7, BAIAP2, KATNAL1, SOS1, E2F7, TRIM37, CCNT2, OXSM, BIRC3, TST, TTC4, ZNF286B, ZNF526, CD320, SLC52A2, ZNF34, ELMO2, ARHGAP5, FKRP, DOLPP1, WDR45, PAK4,
COQ9, PITRM1, JAK2, THAP7-AS1, RBFA, ADIPOR2, NTAQ1, DOCK11, CDK1, POFUT2, TRAPPC4, ANXA4, CHKB, RINT1, S100A13, LSM1, MAD2L1, CRELD2, STX4, UBE2M, SLC25A17, CYP4V2, ADAP1, TNFAIP1, ZNF549,
GMIP, SNRNP48, NEMP1, WASHC2C, BSN, TMEM131, ARL6IP6, PTK2B, CDK5RAP3, PDCD11, MNT, MMAB, NUP107, FANCI, SLC4A11, DDX49, CIBAR1-DT, DUSP23, CCDC13, CIP2A, ZNF821, POLR2J4, KIF15, GGTA1P, DDX55,
TMEM129, ORMDL1, PAN3-AS1, OSCP1, OTULIN, EXOSC1, UTP25, GAS5, NEURL3, U2SURP, COX7A2L, ZNF703, ZRSR2, NAA38, DSN1, ZNHIT1, YRDC, GRIA2, UBE2V2, MFSD1, MDP1, ARMC10, QPCTL, YIF1A, EBAG9,
RBM34, CYB5A, UCKL1, MTHFSD, HSPE1, CNOT8, HEG1, SESN3, RIGI, SIDT2, SUMF1, FBXL3, PEAK1, RBM15, ZW10, ENTR1, TEX22, TARS1, SCFD1, RPGR, STN1, ADAM15, CGREF1, SETMAR, SYNE2,
RFC5, APBB3, FEM1C, VTRNA2-1, KLHL18, ZNF213, TAF3, UBTD1, ARID4A, BRPF1, PAPSS2, DPCD, SOCS4, ZNF367, MCM5, FUZ, CAMSAP2, RPUSD1, RRP15, E2F2, FKBP10, RIDA, IL17D, STOX1, TOMM40,
ZNF77, RAET1G, MUTYH, PPIL1, CDCA5, CEBPZ, ICE1, STT3A, MTG2, SERPINB1, BORCS5, GFOD2, PSME3, STAU2, MMAA, ZNF783, TBC1D9, MCM3, OGG1, TIMM44, POR, BCL7C, SLC25A42, TAF6L, PACS1,
SHOC2, ATP13A1, AMZ2, KLHL22, ENPP1, DNAJC16, PDE7B, ZNF519, EFCAB7, CKAP5, PRELID2, PQBP1, MCAT, DDX5, SPNS2, USP25, TGM2, ZNF408, PABPC1L, MIR4767, TLN1, GPD1, ZFAT, SNAPC1, TUBB2A,
SLC38A7, RAB39A, OGDHL, SVOP, ALG8, HERC5, DHRS13, BRD7, SUZ12, SC5D, NSL1, INO80, KBTBD3, TRMT6, H6PD, TRHDE, CDKN2AIP, ALG12, HSPA12A, CSAD, PHF7, MNS1, TM2D3, PLXNB3, BPGM,
AMIGO1, TM7SF2, INTS13, EIF3J, SNF8, PALB2, SYCE2, RSL1D1, MIR92B, WDR54, OIP5, HAR1B, ITGB1BP1, UTP14A, GNPTG, CYB561D2, ZNF628, SAMM50, AAAS, MAGOH, AP5M1, TXNIP, CPSF1, MAF1, SLC33A2,
HSPA8, ZNF845, NUF2, TPH2, NDUFS3, HMGCR, SHARPIN, GTF2H2C, IKZF3, USP5, STXBP5L, PEX5L, UEVLD, TMEM67, TXNDC16, INO80B, ZCCHC7, FASTKD2, MIR4683, G3BP1, NOP2, ZNF571, CLPTM1L, IFITM2, NUDT8,
FZD4, L3MBTL2, FLVCR1, TAOK1, RPL4, DIS3L2, EFEMP2, KCTD13, DCAF13, TRIM7, ATP6V0D1, TMEM185B, NUP153, ZNF451, PGPEP1, NCAPG2, TNK2, ARHGAP12, DYRK3, POLR2K, CMTM3, STRN, TIMELESS, OGFR, DUSP7,
DOCK1, IPMK, IFT20, ARID3A, AKAP10, TAF2, KNL1, DYNLRB2, MYCBP, PCGF3, SH3BP1, NAPA, AFG2A, ZDHHC1, SMG7-AS1, CDK5RAP1, RILPL1, FHIP2B, KLC4, RABL2A, TRIM35, ESR2, PIK3CA, PMS2P5, ERO1A,
IFT56, PSMD4, ZDHHC16, MAP6D1, PGAM5, PHF13, CIPC, HMGB2, TWSG1, ORC3, MIR718, ZNF710, UBXN6, GNB4, MAP3K7, PCDHGB1, MPHOSPH10, MPHOSPH6, RIOK2, IFT43, NKIRAS1, USP49, THOP1, GEN1, DSTN,
SLC60A2, SFXN4, FOXO4, CNOT7, ZNF354A, ACCS, CEBPD, RAB30, DNAJC24, SLC9A7, ETV6, ZNF142, BRCA1, SAE1, CENPBD1P, RRM2B, SUMO3, SAP30BP, NUDT6, UCK1, NKD1, MAPK9, MTA2, MED26, UQCRQ,
DECR2, PEX6, COA7, RPS6KB1, TADA2A, SARNP, APOBEC3B, DDX59, TRAIP, DSCC1, MAPK15, PPOX, KBTBD7, TBKBP1, CKAP2, SLC45A4, KIF27, CYB5R4, AREL1, FHOD1, NPHP1, MANEA, ZNF84, PRMT2, BICDL1,
DHCR24, RSPH1, WWOX, CCT7, UBA1, FAF1, ZRANB3, KIF13A, RMND1, CHAD, NAT9, GLMN, SEPTIN11, DLK2, ZNF333, MDM4, MLLT6, KIF2C, NUB1, GALNT11, VTA1, CCDC150, SKIC3, ARHGAP31, SGO1,
GDF15, FAN1, MPPE1, ZC2HC1A, TTLL5, CTH, CAP1, FAABTP, CFAP97, CENPF, NAXE, AOX1, RAB4B-EGLN2, DTWD1, MIR4479, AXIN2, ZNF324, ALDH3A2, CENPH, ARL2BP, SRRM3, METTL2A, LTBR, LDOC1, DTX3L,
STEAP2, SLC25A10, EIF2AK3, EPN1, RPF2, FOXRED2, PPP4R1, UNC13B, MIR4651, POLR1F, PLEKHM1P1, PPP1R42, GPC2, ZNF263, CIAPIN1, DCAF11, MSL3, ADRM1, NDC80, ST6GALNAC4, NEK11, RSRC2, DEPDC1B, CEP20, MTRR,
DGKD, SEC24A, FASTK, RAD17, RECQL4, PPP1CC, PMPCA, WDR31, RAB4B, NQO1, GLOD4, AFMID, NSDHL, COQ8A, GOLGB1, AKAP13, BMF, PEPD, CLDN22, THUMPD3, EFR3A, KIF21B, FTCDNL1, TIGD7, NPRL3,
SYVN1, KIAA1549, PEX10, TM9SF3, HES6, KCTD9, ADAMTS15, PUS3, RAB5C, RTKN2, PLD2, ZNF470, NUP88, ZBBX, SMYD4, INVS, ZNF83, PISD, EML5, SRSF11, EME2, ALG10, ZNF286A, DNAJA1, APAF1,
PCSK7, GDAP2, DDX19A, TTC27, GNPDA1, RNF144B, TMF1, STRADA, FKBPL, DUSP8, TRMT61B, IGF1R, SLC35B1, ADAMTS17, RUNDC3A, TNRC6B, LIPT1, DRAM2, CTDNEP1, NEK10, POLR1H, FAM50A, ERH, SEPTIN7P2, ZNF460,
RRP8, BLTP2, RRAGC, TSEN34, SUPT5H, TAPT1-AS1, RELA, TMUB1, PDXK, WFS1, SAP30L, B3GALNT2, SMPD3, MYNN, WDR70, HSPA2, HNRNPA2B1, HASPIN, INTS3, ZNF175, NEURL2, STK32B, FKBP14, SLC12A8, UBE2D4,
SFT2D2, ABCA3, CATSPERT, RRP7BP, MED11, FAM86HP, GPR180, ZBTB5, DDX54, COX8A, ANKRD10, GOSR1, MDH1B, USP20, CAMK1D, UBXN1, NUDT14, POM121, CCDC28A, WDHD1, MTSS2, OXSR1, ENTPD3-AS1, NECTIN2, LYRM7,
MSANTD4, DROSHA, SNORD68, ZNF417, TTC38, CAPN1, IGF2BP1, CLOCK, RUFY1, TIMM10, FRS3, CUL9, MFN2, ZNF432, PHB1, MEF2A, ILK, GYS1, TTI1, NIT2, MAN1B1, PPP2R3C, GRAMD1C, ZNF525, IRF4,
GCC2, ASH2L, KIF3B, SRRD, POLR2B, CNST, PWWP2A, CTSF, ACBD7, IFITM3, RPL39, VPS50, RNF170, CC2D2A, DUSP22, ZNF26, DHX8, DNAJC9, CTU2, STIP1, SEC61G, RAD51, TMEM208, ANAPC16, RNF20,
FBN2, HP1BP3, JMJD7-PLA2G4B, LRRC42, UBAC2-AS1, CDC23, ERICH1, SERAC1, DNAAF10, NCOR2, ZC3H15, ZNF623, HSD17B7, CHP1, TMA7, RALBP1, PSMG3, RO60, NRARP, SLC7A5P2, HMOX1, BUD13, CTBP2, EXOSC3, MTFR2,
SLC39A9, SLC25A14, FEN1, AGPS, GRWD1, TAF11, TMCO4, TNFRSF17, SAP30, FBXL19-AS1, ANAPC1, ACAD9, AKR7A2, PSMA5, SLC41A1, RMND5A, DAGLB, SAYSD1, MAP4K3, EIF2B5, CHN1, PPP2R5B, FCSK, POLE, SH3TC1,
GLRA1, EEPD1, M6PR, FBXL12, MIR4665, DESI2, GNL2, GOLGA5, DHTKD1, ATP6V1H, MIR4519, FYN, RPS2, DDX39A, MFAP4, WDR75, TSG101, ZDHHC21, FCHSD1, DIS3, IRAG1-AS1, NOL7, HSPH1, DHODH, GINS2,
UFM1, ZNF100, SEMA6C, ZNF761, ZNF28, SCRIB, RNF166, ZSCAN22, JUP, GUF1, SYN1, INGX, NTHL1, RAI14, SPATA20, CALB1, ANXA7, GLIPR1L1, XTBD1, SEPTIN10, IMPA2, PSPH, TNPO1, SIK3, MACROD1,
CNIH1, TMEM127, NOP56, FAM81A, CIBAR1, RFX2, ATG2A, NHLRC1, CHST13, BARD1, H2AC15, TMEM161B, SNORD55, CFAP43, WDR91, FEZ1, UBE2T, GPRC5B, UBA7, ATXN7L2, FPGT, HNRNPUL2, PDZD8, RANBP2, UBL7,
B3GNT4, ESM1, DNAJC25-GNG10, SLC5A6, ZNF706, RNF181, PCYT1A, SYDE2, B3GALT4, HLCS, CEP170, SLC26A6, ZNF785, VBP1, XAB2, TBC1D7, URGCP, CCDC24, IRAK1, THAP10, TTC7A, MRPL19, SPATA17, UBAP2, ATAD3B,
KCNH4, DAPK3, BRIX1, TATDN3, SEC16A, FAM24B, FIP1L1, FBXO15, MED19, ERGIC3, PRXL2B, ZDBF2, KIAA1958, IDH3B, TELO2, LGR4, CHKB-CPT1B, CREG2, MOCS3, IL17RD, METTL27, CEP89, NAMPT, CANT1, AGTPBP1,
QTGAL, AHI1-DT, FAM13A, NSA2, WRAP73, PXMP4, SPIN2B, ORC2, RSAD1, HLF, STOML1, ERCC6L, TRIM13, CNNM4, COMMD1, GGCT, GNL3L, AXIN1, BRD9, GEMIN8P4, MIR1181, ROCK1, PRMT7, SCAF4, SLF1,
CARD10, GPN3, GRM2, ALKBH2, SIPA1L3, MRPL50, TMEM169, IWS1, RHBDF2, CBR1, FAM114A2, CCDC138, GOPC, SPATA24, LIAS, DNAJC25, MBTPS1, STARD9, METTL4, ZNF57, GCAT, CRNDE, PRR11, PIMREG, GLRX5,
WWC1, RPRD1A, RIMKLB, CNPY4, MRPL12, PARP10, TBC1D22A, ACACA, CA12, SLC12A2, CEP78, RASGEF1C, PRCC, LYPLAL1, TIMM8B, CLTB, RAD54B, PSMG3-AS1, MRPL37, UNC79, SOBP, CYP2U1, MPND, TMEM54, MTHFD2L,
BBS9, HTR7P1, DPYD, CPLX1, CSNK1E, METTL21A, FBXO4, NCKIPSD, LRRC24, CFL1P1, DIDO1, MRPL45P2, AVEN, GFM2, PTPN21, WASHC2EP, YIF1B, GPAT4, RPS26, KCTD17, ANKS3, TMEM209, CD68, ANAPC13, PIAS4,
LYRM4, OXNAD1, KLF11, BPHL, NDUFAF4, EXO1, PUS7L, BHLHE40, SLC27A4, RPS21, IFT22, RSPH14, MTAP, ATP6V0A2, GTF3C5, ARL2, LTBP1, RAD21-AS1, SEPTIN8, BICD2, GATC, OLA1, CAND2, PECR, FAM174A,
PLEKHM3, COLGALT1, CYB561, SRP72, HSP90AA1, EMID1, WDR20, SNX30, DUSP18, CCDC82, NGLY1, WDTC1, PLEKHA8P1, HELB, ARG2, DGCR6L, ZNF837, ALG1, CEP192, SNCB, PYGB, MED25, GRK6, EMILIN1, HIRA,
CYB5D2, MIB2, CORO2B, ATP6AP1, UBE3D, RPP40, HPS4, ZDHHC18, ZBTB4, RPAP2, RPN1, HIP1, LINC00235, HYCC2, MAP3K8, FANCD2, ZNF503-AS2, GOLGA7B, FAM86EP, THOC1, COMMD9, IFT172, ARMC2, NEK2, SF3A1,
SPRYD3, CCDC43, ANKRA2, MIPEP, TTC28, VCPKMT, KCTD10, RASSF3, HCFC2, RFX5, RDX, CELF6, MMUT, RALGDS, MIR3180-5, RCAN1, ZNF350, UBE2Q2P1, SH2D5, LINS1, MIR3175, CHPF2, EXOSC9, MIR639, MPDU1,
NVL, ZNF680, MIS18A, RPS6KA5, PCMTD2, KCNS2, NFATC2IP, TVP23B, FRY, RAD1, SLC12A9, MRPS14, TOMM40L, TOR1A, MAPKAPK3, ZNF701, KCNK3, DPF1, DZIP3, JMJD7, ASB8, RPL26, SQSTM1, GEMIN7, SCLT1,
TTC13, RAB20, WASHC2A, UBE2J2, TRAPPC11, FIGN, RAD54L, AP2A2, RHEBL1, XRCC1, CENPQ, MFAP3, NLN, SPOPL, SDC3, SMAD2, PARS2, PHKB, NELFB, ATP5MK, PLK3, CKS2, POLG2, TBC1D10A, SNORD26,
BTF3L4, PLIN2, AK9, MOB2, EMC8, RNF103-CHMP3, MRPS27, SLC2A6, URB1, POLA1, TYW1, METAP1D, EMC2, RNASEH1, CRAT, H2BC10, SRP9, SKA3, ZNF597, GK, GADD45B, CDK11A, MELK, MIEF1, AGO3,
BCKDHB, GATB, SUMF2, S1PR1, BAG5, KNDC1, IMP4, SPG21, ITGB3BP, ZP3, PRPF4, RGS19, TMEM223, FBXO10, MAGI2, ALDH4A1, ZNF554, DNMT3A, WDR5B, BLM, TMEM63B, EIF3B, DDX12P, IFT57, TSC2,
FBLN1, BANF1, VPS33A, SLAIN2, PRPF8, ZC3H3, DIAPH3, ASTE1, TUFM, SLC9A6, LHX3, EDC3, PLEKHA1, UPF3A, USP4, KPNA4, CDC123, ZC3HC1, SMYD2, FASTKD4, POLE2, NCK1, SMURF2, ZDHHC3, GGCX,
ENDOV, GMPR, GNPNAT1, ZNF791, USP13, RPL28, COIL, DTYMK, MANEAL, ISCA1, KHDC4, ENTPD5, PEX16, VPS37A, COQ8B, PCNA-AS1, DRG2, MRPS9, NBEAL2, SNRPA, BTBD19, MIR574, MIR132, EXOSC7, MRPL15,
INPP5F, HERC2P2, DTWD2, SMC2, PRR14L, UBXN8, NUP43, ZMYM1, MXRA8, RNF141, DPY30, PRC1, GPALPP1, UNC119, LDB2, MAP3K14, STT3B, ABCA1, PSMC4, MAEA, WAC, PNKD, NUDT18, CSNK1G1, MRE11,
ING2, RPUSD4, FASTKD3, NUP160, TBL2, CYBA, TIGD4, PXDN, CEP290, NUCB2, CHPF, OSBPL7, NAA80, SULT4A1, ARPC1A, RPS13, CENPP, PYCR1, SGMS1, TAF1B, HARS1, NCKAP5L, FKBP7, SF3B5, CPQ,
MRPS26, NDUFA11, CCNL2, IKBKB, FPGT-TNNI3K, ZBTB26, POLR3C, GTPBP4, LLPH, ZNF324B, TRMT10B, CDK7, FBXL13, AIMP2, TMEM167A, LAS1L, SCARB2, U2AF1L4, ESRRA, TMEM44, YKT6, PAXBP1-AS1, SCN9A, EDEM3, CINP,
MCM10, BUB1, TUBA4A, PPM1E, ANKRD26, PLOD3, CDK11B, TBCK, PCNT, SLC25A1, LAMTOR5, UBE2E1, TRIAP1, PITX3, RWDD1, RSPH4A, WDFY2, ZNF212, ABCG2, GUSBP5, POLI, DRC5, MCPH1, WDFY3, BAIAP2L1,
EXOSC6, RAP2B, AHSA1, TMED7, ZNF321P, TPRG1L, FAT4, REV3L, MTMR9, ARHGAP9, ZNF23, GFPT1, CNTD1, CAP2, MSRA, LRRIQ3, ZNF561, NRM, TSLIG3A, GET4, NR2F6, TBC1D16, SYTL2, ATP5MC1, DDX52,
PTPA, GPATCH11, TMEM97, ALYREF, EGLN2, MATCAP2, POLR2A, EIF3K, CLP1, HMBOX1, TMEM232, DUSP14, PRPSAP1, SDSL, MYO9B, HSPE1-MOB4, HYAL3, LRRC15, MRPS7, CNDP2, PLCG1, SVIL, UFSP1, LIN9, RPL23AP7,
NCOA3, ZBTB48, RAMP2, BCKDHA, ZC3H18, ZNF438, JRKL, AP3B1, KCNF1, MLEC, VPS13D, TMEM52, HDHD2, FBXL18, ATAD5, UFL1, IPO13, POLE4, ZNF132, GCSH, AP3S1, SLX9, TROAP, FAM86C1P, TMEM192,
ZNF530, GRPEL1, DRG1, PRDX3, THYN1, ARHGAP33, ELMOD2, RRP7A, HAUS7, CHST11, RMI2, PITPNM1, FABP5, C1GALT1, SLC71A2, COA3, MIR330, KCTD18, ZBTB24, SFSWAP, CITED2, SNHG5, SNAP47, MOAP1, PER2,
WDR5, RPL7L1, RNF32, MARCKS, TRIM52, ZBTB47, SNRPD1, SEC11A, CDC37L1, DCTN5, TECR, ANKRD27, RPL18, STRADB, ST3GAL3, DTL, RBM4, PPP1R3C, GM2A, POLR3D, APIP, ZNF770, LINC00526, FGF22, AKAP11,
PRICKLE1, BMPR1A, SPG7, GFER, OSGIN1, FBXO11, GINS1, HCG25, CALR, EPOR, AGAP3, POLR2F, TMEM117, OGA, TRAP1, HSPA5, ZNF141, RMND5B, SGTB, PMS2P4, SLBP, GSK3A, BEND3, NIPSNAP3B, CDC37,
RAB1A, MRPS34, THOC5, ACAD11, CROT, SPART-AS1, RBM19, GIN1, PEX11B, INKA2, TASP1, LARS1, ZDHHC8, KIAA2013, CCDC34, NOMO2, FBXL20, FAM204A, SP140L, GUSBP1, GAS2L1, TTF1, PSMA3, NOMO3, PHTF2,
ZNF75A, INTS4, NFKBIZ, MAGI3, HSF1, SLX4, TRIP4, FBXL8, SLC7A6OS, KIF17, GATD1, MSL2, GPR157, CPNE4, SELENOI, FBXW2, SLC25A6, CACNA1C, PLXDC2, TECPR2, TBCC, RWDD4, ZNF815P, GTF3C1, SLC37A2,
UBE2G2, RAVER1, ZSWIM2, GTF2IRD1, TMED7-TICAM2, LYPLA2, H3P6, PLCE1, TYW1B, PSMC3IP, AHSA2P, GPX1, ZNF574, PTRH1, DDX6, LDLRAD3, SKP2, SLC29A1, DIAPH1, GMPPB, POLB, PLAGL2, MRGPRF, SEL1L, ZNF491,
LHFPL5, ZNF48, CDC42SE2, URGCP-MRPS24, SIRAL1, KBTBD4, TLE4, PRKAB1, B3GNT9, YIPF2, CDH15, DCTN3, IDH3A, VAMP1, ZNF20, CDK19, TMPPE, CGGBP1, NDUFA6, PASK, WTIP, TMEM138, TRAK2, PPCS, RCE1,
TNIP2, TLE6, KLF10, COA4, EXOC5, TXN2, UPRT
